Organism: Homo sapiens
Source: miEAA, miRTarBase mature

microRNAs (2):
- hsa-let-7b-5p
- hsa-miR-6741-3p

microRNA set: PCYT1B
